# epithelioid leiomyosarcoma

Organism: Homo sapiens
Source: Harmonizome dataset DISEASES Text-mining Gene-Disease Association Evidence Scores
Set type: disease
Association: gene-disease associations from automated text-mining of biomedical literature
Measurement: association by text-mining

Genes (15):
- PTPRC (protein tyrosine phosphatase receptor type C)
- ENO2 (enolase 2)
- F8 (coagulation factor VIII)
- CD99 (CD99 molecule (Xg blood group))
- CD68 (CD68 molecule)
- CD34 (CD34 molecule)
- MLANA (melan-A)
- EWSR1 (EWS RNA binding protein 1)
- PDGFRA (platelet derived growth factor receptor alpha)
- PTHLH (parathyroid hormone like hormone)
- B3GAT1 (beta-1,3-glucuronyltransferase 1)
- WT1 (WT1 transcription factor)
- MB (myoglobin)
- SYP (synaptophysin)
- HBA1 (hemoglobin subunit alpha 1)
